Organism: Gallus gallus
Source: Gene Ontology annotations
Aspect: cellular component
Evidence codes: IBA biological aspect of ancestor; IEA electronic annotation

Genes annotated directly (1):
- RPP38: part of, IBA; IEA

Genes annotated directly: part of, IEA (4):
POP1, POP4, POP5, RPP25

GO term: multimeric ribonuclease P complex
A ribonuclease P complex that generally contains a single RNA molecule and several protein molecules. Examples of this complex are found in Archaeal species.
Identifier: GO:0030681
Synonyms: multimeric RNase P complex
Parent terms: is a ribonuclease P complex
Child terms with annotated genes: nucleolar ribonuclease P complex (4)
